GO term: gamma-butyrobetaine dioxygenase activity
Species: Xenopus laevis
Database: Gene Ontology annotations
Description: Catalysis of the reaction: 2-oxoglutarate + 4-(trimethylammonio)butanoate + O2 = carnitine + CO2 + succinate.
Identifier: GO:0008336
Synonyms: g-butyrobetaine dioxygenase activity; gamma-butyrobetaine,2-oxoglutarate dioxygenase activity
Parent terms: is a 2-oxoglutarate-dependent dioxygenase activity
Aspect: molecular function
Evidence codes: IEA electronic annotation

Genes annotated directly (1):
- bbox1.S (butyrobetaine (gamma), 2-oxoglutarate dioxygenase (gamma-butyrobetaine hydroxylase) 1 S homeolog): enables, IEA
